PD128405
Homo sapiens, Probes & Drugs

Targets (4):
- CA12 (carbonic anhydrase 12): biochemical pActivity 9.24
- CA9 (carbonic anhydrase 9): biochemical pActivity 8.16
- CA1 (carbonic anhydrase 1): biochemical pActivity 5.96
- CA2 (carbonic anhydrase 2): biochemical pActivity 8.77
